Organism: Danio rerio
Source: Gene Ontology annotations
Aspect: molecular function
Evidence codes: IBA biological aspect of ancestor; IDA direct assay; IEA electronic annotation

Genes annotated directly (3):
- pcsk1nl (proprotein convertase subtilisin/kexin type 1 inhibitor, like): enables, IDA PMID:18948394
- serpine1 (serpin peptidase inhibitor, clade E (nexin, plasminogen activator inhibitor type 1), member 1): enables, IDA PMID:23702291; IEA
- wfdc2 (WAP four-disulfide core domain 2): enables, IBA

Genes annotated directly: enables, IEA (67):
spock2, kazald2, kazald3, col6a3, slco2b1, podxl2, slco1f1, itih2, smoc1, slco3a1b, itih5, wfikkn1, fstl1b, slco3a1a, si:ch211-195b11.3, spink2.3, fstl4, spink2.10, slco1f4, tmeff1a, slco5a1a, slco1f2, serpind1, spink2.9, spink4,
htra4, serpinb1, serpinh2, slco1f3, spint1a, spink2.7, tmeff2b, col28a2b, cpamd8, spock1, col6a4a, agrn, spink2.8, col7a1, slco1d1, sparcl2, fstl1a, spink2.11, serpinb1l2, aplp2, slco1e1, itih3a.2, si:dkey-117n7.5, htra3b, serpine2,
tmeff2a, spink2.2, lrp11, paplna, spink2.4, zgc:174259, spock3, spink2.1, crim1, spink2.5, smoc2, serpina7, itih6, col28a2a, itih3a.1, serping1, si:dkeyp-73b11.8

Genes annotated directly: enables, IEA; IBA (12):
serpina10b, serpina1l, serpinb1l1, serpinb1l4, serpine3, serpinf2a, serpinh1b, si:ch211-186e20.7, spint2, tfpia, tfpil, zgc:174260

GO term: serine-type endopeptidase inhibitor activity
Binds to and stops, prevents or reduces the activity of a serine-type endopeptidase.
Identifier: GO:0004867
Parent terms: is a endopeptidase inhibitor activity
